Disease: autosomal recessive intellectual developmental disorder 18
Species: Mus musculus
Database: Alliance of Genome Resources disease annotations
Description: An autosomal recessive intellectual developmental disorder that is characterized by impaired intellectual development with or without epilepsy and that has material basis in homozygous or compound heterozygous mutation in the MED23 gene on chromosome 6q23.
Identifier: DOID:0081190
Synonyms: Intellectual developmental disorder, autosomal recessive 18, with or without epilepsy; INTELLECTUAL DISABILITY, AUTOSOMAL RECESSIVE 18; MED23-RELATED CONDITION; Mental Retardation, Autosomal Recessive 18; MRT18
Parent terms: is a autosomal recessive intellectual developmental disorder
Evidence codes: IEA electronic annotation

Associated genes (1):
- Med23 (mediator complex subunit 23): implicated via orthology, IEA based on MED23 (Hsa)
